Disease: PITUITARY ADENOMA, FAMILIAL ISOLATED (disorder)
Species: Homo sapiens
Database: DisGeNET, all sources
UMLS: C2676191
Class: Neoplastic Process

Score 0.1 to 0.3 (1):
AIP

Score below 0.1, mostly text-mined (15):
MEN1, CDKN1B, GH1, GRB2, IFI27, PRKAR1A, PRL, PSMD9, CIB1, ZNRD2, DCTN6, TMED7, TICAM2, TMED7-TICAM2, H3P23
